cellular response to organic substance
Mus musculus, miEAA, miRPathDB GO Biological process mature

microRNAs (10):
mmu-miR-133b-3p, mmu-miR-135a-5p, mmu-miR-135b-5p, mmu-miR-151-3p, mmu-miR-1a-3p, mmu-miR-206-3p, mmu-miR-369-5p, mmu-miR-378b, mmu-miR-3964, mmu-miR-463-3p
